positive regulation of trophoblast cell migration (GO:1901165)
Homo sapiens, miEAA, GO Annotations indirect mature

microRNAs (468):
hsa-let-7a-5p, hsa-let-7b-5p, hsa-let-7c-5p, hsa-let-7e-5p, hsa-miR-1-3p, hsa-miR-1-5p, hsa-miR-101-3p, hsa-miR-101-5p, hsa-miR-103a-3p, hsa-miR-106a-5p, hsa-miR-106b-5p, hsa-miR-107, hsa-miR-10b-3p, hsa-miR-1193, hsa-miR-1207-5p, hsa-miR-122-5p, hsa-miR-1224-3p, hsa-miR-1234-3p, hsa-miR-124-3p, hsa-miR-1249-5p, hsa-miR-1252-3p, hsa-miR-1255a, hsa-miR-1255b-5p, hsa-miR-125a-3p, hsa-miR-125a-5p,
hsa-miR-126-3p, hsa-miR-126-5p, hsa-miR-1275, hsa-miR-1277-5p, hsa-miR-1286, hsa-miR-1293, hsa-miR-1298-3p, hsa-miR-132-3p, hsa-miR-1321, hsa-miR-133a-3p, hsa-miR-134-5p, hsa-miR-1343-3p, hsa-miR-1343-5p, hsa-miR-135b-5p, hsa-miR-140-5p, hsa-miR-141-5p, hsa-miR-145-3p, hsa-miR-145-5p, hsa-miR-147a, hsa-miR-148a-3p, hsa-miR-148b-3p, hsa-miR-149-3p, hsa-miR-150-5p, hsa-miR-152-3p, hsa-miR-153-3p,
hsa-miR-15a-5p, hsa-miR-15b-5p, hsa-miR-16-1-3p, hsa-miR-16-2-3p, hsa-miR-16-5p, hsa-miR-17-5p, hsa-miR-181a-5p, hsa-miR-181b-2-3p, hsa-miR-181b-3p, hsa-miR-182-5p, hsa-miR-184, hsa-miR-185-5p, hsa-miR-186-3p, hsa-miR-186-5p, hsa-miR-187-5p, hsa-miR-1911-5p, hsa-miR-1915-3p, hsa-miR-192-5p, hsa-miR-193a-3p, hsa-miR-193b-3p, hsa-miR-195-3p, hsa-miR-195-5p, hsa-miR-197-3p, hsa-miR-199a-3p, hsa-miR-199a-5p,
hsa-miR-200b-3p, hsa-miR-200c-3p, hsa-miR-203a-3p, hsa-miR-204-3p, hsa-miR-204-5p, hsa-miR-205-3p, hsa-miR-205-5p, hsa-miR-206, hsa-miR-20a-5p, hsa-miR-20b-5p, hsa-miR-21-5p, hsa-miR-210-3p, hsa-miR-211-5p, hsa-miR-2115-5p, hsa-miR-214-3p, hsa-miR-215-5p, hsa-miR-221-3p, hsa-miR-222-3p, hsa-miR-223-5p, hsa-miR-2277-3p, hsa-miR-24-3p, hsa-miR-26b-5p, hsa-miR-296-5p, hsa-miR-297, hsa-miR-299-3p,
hsa-miR-29a-3p, hsa-miR-29b-3p, hsa-miR-29c-3p, hsa-miR-301a-3p, hsa-miR-302c-5p, hsa-miR-302d-3p, hsa-miR-30a-3p, hsa-miR-30a-5p, hsa-miR-30b-5p, hsa-miR-30c-5p, hsa-miR-30d-5p, hsa-miR-31-3p, hsa-miR-3120-3p, hsa-miR-3120-5p, hsa-miR-3121-3p, hsa-miR-3126-5p, hsa-miR-3133, hsa-miR-3144-5p, hsa-miR-3150a-3p, hsa-miR-3153, hsa-miR-3163, hsa-miR-3175, hsa-miR-3192-5p, hsa-miR-3197, hsa-miR-320a-3p,
hsa-miR-329-3p, hsa-miR-330-3p, hsa-miR-335-5p, hsa-miR-33a-5p, hsa-miR-33b-5p, hsa-miR-342-3p, hsa-miR-34a-5p, hsa-miR-34b-3p, hsa-miR-34c-3p, hsa-miR-3609, hsa-miR-361-5p, hsa-miR-3613-3p, hsa-miR-3616-3p, hsa-miR-3619-3p, hsa-miR-3619-5p, hsa-miR-362-3p, hsa-miR-3620-3p, hsa-miR-363-5p, hsa-miR-3646, hsa-miR-3649, hsa-miR-3660, hsa-miR-3662, hsa-miR-3664-5p, hsa-miR-3667-5p, hsa-miR-3680-3p,
hsa-miR-369-3p, hsa-miR-3690, hsa-miR-3691-3p, hsa-miR-371a-5p, hsa-miR-371b-5p, hsa-miR-372-3p, hsa-miR-372-5p, hsa-miR-373-3p, hsa-miR-373-5p, hsa-miR-374a-5p, hsa-miR-374b-3p, hsa-miR-374b-5p, hsa-miR-375-3p, hsa-miR-376a-3p, hsa-miR-378a-3p, hsa-miR-378a-5p, hsa-miR-382-3p, hsa-miR-382-5p, hsa-miR-383-5p, hsa-miR-3908, hsa-miR-3910, hsa-miR-3918, hsa-miR-3921, hsa-miR-3924, hsa-miR-3934-5p,
hsa-miR-3940-5p, hsa-miR-3941, hsa-miR-3942-5p, hsa-miR-410-3p, hsa-miR-412-3p, hsa-miR-423-3p, hsa-miR-424-5p, hsa-miR-4256, hsa-miR-4263, hsa-miR-4266, hsa-miR-4270, hsa-miR-429, hsa-miR-4306, hsa-miR-4308, hsa-miR-431-5p, hsa-miR-4314, hsa-miR-4328, hsa-miR-4420, hsa-miR-4441, hsa-miR-4454, hsa-miR-4479, hsa-miR-448, hsa-miR-4483, hsa-miR-4495, hsa-miR-4497,
hsa-miR-4507, hsa-miR-4509, hsa-miR-4510, hsa-miR-451b, hsa-miR-4522, hsa-miR-4524a-3p, hsa-miR-4524a-5p, hsa-miR-4524b-5p, hsa-miR-4525, hsa-miR-4526, hsa-miR-4635, hsa-miR-4643, hsa-miR-4644, hsa-miR-4646-5p, hsa-miR-4653-5p, hsa-miR-466, hsa-miR-4665-5p, hsa-miR-4666a-5p, hsa-miR-4667-5p, hsa-miR-4668-3p, hsa-miR-4670-3p, hsa-miR-4682, hsa-miR-4690-3p, hsa-miR-4695-5p, hsa-miR-4699-3p,
hsa-miR-4700-5p, hsa-miR-4703-5p, hsa-miR-4709-3p, hsa-miR-4714-5p, hsa-miR-4716-3p, hsa-miR-4719, hsa-miR-4722-5p, hsa-miR-4723-5p, hsa-miR-4724-5p, hsa-miR-4726-3p, hsa-miR-4728-5p, hsa-miR-4735-5p, hsa-miR-4739, hsa-miR-4744, hsa-miR-4755-5p, hsa-miR-4756-5p, hsa-miR-4763-3p, hsa-miR-4766-3p, hsa-miR-4776-5p, hsa-miR-4779, hsa-miR-4785, hsa-miR-4789-5p, hsa-miR-4795-3p, hsa-miR-4796-3p, hsa-miR-4799-5p,
hsa-miR-4803, hsa-miR-484, hsa-miR-491-3p, hsa-miR-495-3p, hsa-miR-497-5p, hsa-miR-5002-5p, hsa-miR-5006-3p, hsa-miR-5010-5p, hsa-miR-503-5p, hsa-miR-504-5p, hsa-miR-505-5p, hsa-miR-506-5p, hsa-miR-5094, hsa-miR-510-3p, hsa-miR-511-5p, hsa-miR-513b-5p, hsa-miR-516a-3p, hsa-miR-516b-3p, hsa-miR-5187-5p, hsa-miR-518a-3p, hsa-miR-518b, hsa-miR-518c-3p, hsa-miR-518d-3p, hsa-miR-518f-3p, hsa-miR-5193,
hsa-miR-519d-3p, hsa-miR-520a-3p, hsa-miR-520d-5p, hsa-miR-520g-3p, hsa-miR-520h, hsa-miR-524-5p, hsa-miR-526b-3p, hsa-miR-526b-5p, hsa-miR-541-3p, hsa-miR-541-5p, hsa-miR-542-5p, hsa-miR-548a-5p, hsa-miR-548ab, hsa-miR-548ad-5p, hsa-miR-548ae-5p, hsa-miR-548ah-5p, hsa-miR-548ak, hsa-miR-548am-5p, hsa-miR-548an, hsa-miR-548ap-5p, hsa-miR-548aq-5p, hsa-miR-548ar-5p, hsa-miR-548as-5p, hsa-miR-548au-5p, hsa-miR-548av-5p,
hsa-miR-548ay-5p, hsa-miR-548az-5p, hsa-miR-548b-5p, hsa-miR-548bb-5p, hsa-miR-548c-3p, hsa-miR-548c-5p, hsa-miR-548d-5p, hsa-miR-548e-5p, hsa-miR-548h-5p, hsa-miR-548i, hsa-miR-548j-5p, hsa-miR-548k, hsa-miR-548l, hsa-miR-548n, hsa-miR-548o-5p, hsa-miR-548p, hsa-miR-548t-5p, hsa-miR-548v, hsa-miR-548w, hsa-miR-548y, hsa-miR-5582-5p, hsa-miR-559, hsa-miR-567, hsa-miR-568, hsa-miR-5682,
hsa-miR-5685, hsa-miR-5688, hsa-miR-5689, hsa-miR-5692a, hsa-miR-5692b, hsa-miR-5692c, hsa-miR-5694, hsa-miR-5698, hsa-miR-576-5p, hsa-miR-578, hsa-miR-583, hsa-miR-590-5p, hsa-miR-598-5p, hsa-miR-602, hsa-miR-603, hsa-miR-605-3p, hsa-miR-6074, hsa-miR-6077, hsa-miR-6125, hsa-miR-6127, hsa-miR-6129, hsa-miR-6130, hsa-miR-6132, hsa-miR-6133, hsa-miR-616-5p,
hsa-miR-6165, hsa-miR-619-5p, hsa-miR-623, hsa-miR-625-5p, hsa-miR-627-5p, hsa-miR-630, hsa-miR-646, hsa-miR-6501-3p, hsa-miR-6506-5p, hsa-miR-6511b-5p, hsa-miR-652-3p, hsa-miR-654-5p, hsa-miR-658, hsa-miR-660-3p, hsa-miR-665, hsa-miR-670-5p, hsa-miR-671-5p, hsa-miR-6719-3p, hsa-miR-6730-3p, hsa-miR-6731-5p, hsa-miR-6733-5p, hsa-miR-6739-5p, hsa-miR-6742-3p, hsa-miR-6745, hsa-miR-6748-5p,
hsa-miR-6750-5p, hsa-miR-6751-5p, hsa-miR-6754-3p, hsa-miR-6754-5p, hsa-miR-6755-3p, hsa-miR-6756-5p, hsa-miR-6758-5p, hsa-miR-6759-5p, hsa-miR-6763-5p, hsa-miR-6764-5p, hsa-miR-6765-5p, hsa-miR-6766-5p, hsa-miR-6769a-5p, hsa-miR-6769b-5p, hsa-miR-6777-3p, hsa-miR-6777-5p, hsa-miR-6781-5p, hsa-miR-6783-3p, hsa-miR-6783-5p, hsa-miR-6785-5p, hsa-miR-6790-3p, hsa-miR-6792-5p, hsa-miR-6793-5p, hsa-miR-6794-5p, hsa-miR-6795-5p,
hsa-miR-6797-5p, hsa-miR-6803-5p, hsa-miR-6804-5p, hsa-miR-6807-5p, hsa-miR-6811-5p, hsa-miR-6820-5p, hsa-miR-6821-3p, hsa-miR-6822-5p, hsa-miR-6825-5p, hsa-miR-6827-5p, hsa-miR-6832-3p, hsa-miR-6836-5p, hsa-miR-6837-3p, hsa-miR-6838-5p, hsa-miR-6840-3p, hsa-miR-6841-3p, hsa-miR-6852-5p, hsa-miR-6856-3p, hsa-miR-6856-5p, hsa-miR-6870-3p, hsa-miR-6870-5p, hsa-miR-6871-3p, hsa-miR-6872-3p, hsa-miR-6873-5p, hsa-miR-6875-5p,
hsa-miR-6878-5p, hsa-miR-6883-5p, hsa-miR-6887-5p, hsa-miR-6888-3p, hsa-miR-6889-5p, hsa-miR-6895-5p, hsa-miR-7-1-3p, hsa-miR-7-2-3p, hsa-miR-7-5p, hsa-miR-7106-5p, hsa-miR-7107-5p, hsa-miR-7109-5p, hsa-miR-7111-5p, hsa-miR-7113-5p, hsa-miR-7162-5p, hsa-miR-718, hsa-miR-761, hsa-miR-764, hsa-miR-765, hsa-miR-802, hsa-miR-8054, hsa-miR-8055, hsa-miR-8063, hsa-miR-8064, hsa-miR-8081,
hsa-miR-8085, hsa-miR-8089, hsa-miR-8485, hsa-miR-873-5p, hsa-miR-892c-5p, hsa-miR-9-5p, hsa-miR-92a-1-5p, hsa-miR-92a-2-5p, hsa-miR-92b-5p, hsa-miR-93-3p, hsa-miR-93-5p, hsa-miR-937-5p, hsa-miR-939-3p, hsa-miR-939-5p, hsa-miR-942-3p, hsa-miR-944, hsa-miR-95-5p, hsa-miR-99a-5p
